Organism: Xenopus laevis
Source: Gene Ontology annotations
Aspect: biological process
Evidence codes: IDA direct assay; IEA electronic annotation; IMP mutant phenotype; IPI physical interaction; ISS sequence or structural similarity

Genes annotated directly (6):
- fxr1.L (FMR1 autosomal homolog 1 L homeolog): acts upstream of or within, IDA PMID:16000371
- fxr1.S (FMR1 autosomal homolog 1 S homeolog): acts upstream of or within, ISS
- lbx1.L (ladybird homeobox 1 L homeolog): acts upstream of or within, IMP PMID:16339190
- lhx1.L (LIM homeobox 1 L homeolog): acts upstream of or within, IMP PMID:7990959
- nog.L (noggin L homeolog): acts upstream of or within, IPI with tbx6.L PMID:11737146
- trim72.L (tripartite motif containing 72, E3 ubiquitin protein ligase L homeolog): acts upstream of or within, ISS

Genes annotated directly: acts upstream of or within, IEA (11):
fhl1.S myog.S myf5.L myod1.L myf6.S myod1.S myog.L myf5.S sgcb.S myf6.L sgcb.L

Further genes annotated to more specific terms (9):
- actn1.L (actinin alpha 1 L homeolog)
- actn1.S (actinin alpha 1 S homeolog)
- fkbp1a.L (FKBP prolyl isomerase 1A L homeolog)
- fmr1.L (fragile X messenger ribonucleoprotein 1 L homeolog)
- fmr1.S (fragile X messenger ribonucleoprotein 1 S homeolog)
- klhl40.L (kelch like family member 40 L homeolog)
- klhl40.S (kelch like family member 40 S homeolog)
- mespa.L (mesoderm posterior homolog A L homeolog)
- tcf21.L (transcription factor 21 L homeolog)

GO term: muscle organ development
The process whose specific outcome is the progression of the muscle over time, from its formation to the mature structure. The muscle is an organ consisting of a tissue made up of various elongated cells that are specialized to contract and thus to produce movement and mechanical work.
Identifier: GO:0007517
Parent terms: is a animal organ development; is a muscle structure development
Child terms with annotated genes: branchiomeric skeletal muscle development (1); muscle organ morphogenesis (1); skeletal muscle organ development (8)
